Set: TG(15:0/20:4(5Z,8Z,11Z,14Z)/18:2(9Z,12Z))
Species: Homo sapiens
Database: Harmonizome dataset HMDB Metabolites of Enzymes
Link: http://www.hmdb.ca/metabolites/HMDB43525
Set type: metabolite
Association: protein-metabolite associations by manual literature curation
Measurement: association by literature curation

Genes (34):
PNPLA4, DGAT1, CPT2, CETP, LIPA, MOGAT1, CES1, APOC3, PNLIP, P4HB, LPL, LIPF, APOB, CEL, LIPG, APOE, APOA5, APOA1, PNPLA3, CD36, LIPE, SLC27A1, PNLIPRP2, MGLL, CPT1A,
APOA4, LIPC, MOGAT2, MTTP, PNLIPRP1, PLB1, CPT1B, MOGAT3, DGAT2
